# bicalutamide

Organism: Homo sapiens
Source: DSigDB
Evidence: text mining of abstracts

Genes named with it (9):
- AKR1B1 (aldo-keto reductase family 1 member B): PMID 23782945, 22041072, 23278403, 22189220, 21466228, 21527502
- BCL2 (BCL2 apoptosis regulator): PMID 20589722, 20333699, 23715406, 23715406, 23073173, 19938012
- CASP3 (caspase 3): PMID 19790234, 21448923, 22897391, 22614062, 22623731, 22594963
- CBX8 (chromobox 8): PMID 22326399, 22672984, 20675041, 21732108, 21448923, 24406295
- ESR1 (estrogen receptor 1): PMID 23965901, 21303941, 23940781, 23225433, 22542504, 23715406
- GCK (glucokinase): PMID 22996761, 22677511, 24386861, 20303155, 24868335, 23687298
- GNRH1 (gonadotropin releasing hormone 1): PMID 22578092, 22178349, 23235105, 22500884, 22666205
- IL6 (interleukin 6): PMID 24406295, 23620238, 25072326, 23710822, 20557886
- TMPRSS2 (transmembrane serine protease 2): PMID 20215827, 22275373, 20147525, 24323034, 22415461
